Organism: Caenorhabditis elegans
Source: WormBase phenotype annotations

Genes whose perturbation gives this phenotype (6):
- aex-1 (C2 domain-containing protein aex-1): (allele) WB:WBVar00242457
- aex-2 (G-protein coupled receptor aex-2): (allele) WB:WBVar00242628
- aex-3 (MAP kinase-activating death domain protein): (allele) WB:WBVar00000004
- aex-4 (t-SNARE protein aex-4): (allele) WB:WBVar00242460
- aex-5 (Endoprotease aex-5): (allele) WB:WBVar00242461
- aex-6 (small monomeric GTPase): (allele) WB:WBVar00242462

Phenotype: aboc expulsion missing
The anterior body contraction and expulsion steps of the defecation cycle are absent; posterior body contractions are still present.
Identifier: WBPhenotype:0001793
Parent terms: is a defecation missing motor steps
